detection of peptidoglycan
Mus musculus, Gene Ontology annotations

The series of events in which a peptidoglycan stimulus is received by a cell and converted into a molecular signal. Peptidoglycan is a bacterial cell wall macromolecule.

Identifier: GO:0032499
Parent terms: is a detection of molecule of bacterial origin; is a response to peptidoglycan
Child terms with annotated genes: detection of muramyl dipeptide (1)
Aspect: biological process
Evidence codes: IDA direct assay

Genes annotated directly (1):
- Trem2 (triggering receptor expressed on myeloid cells 2): involved in, IDA PMID:12847223

Further genes annotated to more specific terms (1):
- Nod2 (nucleotide-binding oligomerization domain containing 2)
